Transcription factor: nhr-232 (Nuclear Hormone Receptor family)
Species: Caenorhabditis elegans
Database: TFLink, small- and large-scale evidence

Targets (31):
rnf-121, nhr-255, tre-1, mlcd-1, sre-23, mrps-28, eel-1, plrg-1, gst-27, wrt-3, mom-1, dad-1, ccdc-47, spe-48, hach-1, clec-53, ajm-1, twk-5, krr-1, chst-1, egg-5, lev-9, nmad-1, idhg-1, gei-6,
sec-15, sor-3, dnj-5, uba-5, ears-2, dhs-8
